Relations of Homo sapiens EGLN2 in MSigDB transcription factor motif sets, through Pathway Commons

EGLN2 has its expression controlled by ARNT; EGR1; EGR4; LEF1; MYC; NRF1; PAX2; PAX4; SP1; SPI1; TFAP2A; TFAP2C; VDR.